Compound: PD226734
Species: Homo sapiens
Database: Probes & Drugs

Targets (6):
- ALDH1A1 (aldehyde dehydrogenase 1 family member A1): biochemical pActivity 4.4
- GAA (alpha glucosidase): biochemical pActivity 4.35
- KMT2A (lysine methyltransferase 2A): biochemical pActivity 5.5
- L3MBTL1 (L3MBTL histone methyl-lysine binding protein 1): biochemical pActivity 6.45
- MEN1 (menin 1): biochemical pActivity 5.5
- NPSR1 (neuropeptide S receptor 1): biochemical pActivity 5.0
